Organism: Caenorhabditis elegans
Source: WormEnrichr library Coexpression Predicted GO Biological Process 2018
Set type: genes predicted for the term from their co-expression with genes already linked to it

Genes (178):
tlk-1 C32D5.11 rpn-7 inx-22 rbg-3 pgap-1 orc-1 nish-1 ari-1.4 cdc-25.1 pzf-1 sip-1 lag-1 fog-1 zif-1 lat-1 tsp-12 zer-1 daf-18 uba-1 pie-1 ZK973.1 tlf-1 gld-3 meg-2
ifet-1 skn-1 ptr-2 tbc-2 dab-1 ooc-3 pgm-3 srgp-1 sel-11 mes-1 hop-1 C55B6.1 usp28 wdr-20 gphr-1 ztf-8 puf-8 let-92 ima-2 age-1 cyb-2.1 rml-1 unc-57 ima-1 pigv-1
wip-1 C36A4.4 T09F3.2 abi-1 mdt-8 meg-4 cup-5 mex-6 kin-4 pos-1 air-1 cdk-5 cyld-1 C01F1.6 cgh-1 pigt-1 mut-16 nfyc-1 bath-41 ctns-1 rpt-1 ape-1 zyg-11 sqv-7 zipt-11
ehbp-1 ccz-1 mig-32 tdc-1 eif-2A mel-26 nasp-2 dvc-1 pak-2 usip-1 ani-3 gla-3 T03F1.12 nfx-1 ufd-3 cpg-1 mom-2 edc-3 let-70 drsh-1 num-1 meg-3 cpna-3 gon-14 slfl-5
xpo-1 npp-22 lem-3 inx-14 nos-1 ntl-2.2 ZK524.4 samp-1 sun-1 sqv-1 tbp-1 fsn-1 wee-1.3 marc-3 sur-2 hrdl-1 gpd-1 usp-46 rnp-1 ikke-1 gei-17 mbk-2 rcor-1 puf-3 sup-17
cyb-2.2 meg-1 mex-5 apx-1 daz-1 rnp-8 cpb-3 ulp-1 lin-45 ulp-4 zipt-7.1 pup-2 T12C9.7 sqv-5 szy-4 gna-2 aph-1 cdc-48.1 noca-1 cdk-12 snpc-1.2 mex-1 dcap-2 R05D3.8 rde-3
bath-42 puf-5 hxk-1 nyn-2 K12D12.5 mek-1 atx-3 spr-2 sel-5 aka-1 spn-4 puf-6 patr-1 plin-1 srdf-3 pal-1 hsr-9 gen-1 F52B5.2 dagl-2 aap-1 C04B4.2 C47E12.2 mre-11 glp-1
clr-1 fem-2 mig-5

Gene set: regulation of MAP kinase activity (GO:0043405)
